Cell type: Interferon responsive secretory cell, Undefined
Species: Homo sapiens
Database: CellMarker 2.0
Papers: Impaired local intrinsic immunity to SARS-CoV-2 infection in severe COVID-19. Cell 2021 (PMID 34352228)
Tissue: Undefined
Condition: normal

Marker genes (3):
- IFI6 (interferon alpha inducible protein 6): experiment (PMID 34352228)
- IFITM3 (interferon induced transmembrane protein 3): experiment (PMID 34352228)
- MX1 (MX dynamin like GTPase 1): experiment (PMID 34352228)
